RNASE9 (Homo sapiens): relations recorded in curated interaction databases

RNASE9 interacts with CLYBL (BioGRID) [PMID 33961781]; MAP2K1 (IntAct/BioGRID) [PMID 28514442, 33961781]; PPME1 (BioGRID) [PMID 33961781].